deadenylation-dependent decapping of nuclear-transcribed mRNA
Escherichia coli K-12, Gene Ontology annotations

Cleavage of the 5'-cap of a nuclear mRNA triggered by shortening of the poly(A) tail to below a minimum functional length.

Identifier: GO:0000290
Synonyms: deadenylation-dependent decapping of nuclear mRNA; deadenylylation-dependent decapping
Parent terms: is a nuclear-transcribed mRNA catabolic process; is a mRNA methylguanosine-cap decapping; part of nuclear-transcribed mRNA catabolic process, deadenylation-dependent decay
Aspect: biological process
Evidence codes: IBA biological aspect of ancestor

Genes annotated directly (1):
- rppH (RNA pyrophosphohydrolase): involved in, IBA
